regulation of bundle of His cell action potential
Mus musculus, Gene Ontology annotations

Any process that modulates the frequency, rate or extent of action potential creation, propagation or termination in a cardiac muscle cell of the bundle of His. This typically occurs via modulation of the activity or expression of voltage-gated ion channels.

Identifier: GO:0098905
Synonyms: regulation of bundle of His cardiac muscle cell action potential
Parent terms: is a regulation of cardiac muscle cell action potential
Regulates: regulates bundle of His cell action potential
Aspect: biological process
Evidence codes: IEA electronic annotation; IMP mutant phenotype; ISO sequence orthology

Genes annotated directly (2):
- Gja5 (gap junction protein, alpha 5): involved in, IMP PMID:10515563; IEA; ISO
- Rangrf (RAN guanine nucleotide release factor): involved in, IEA; ISO
